# iron ion homeostasis

Organism: Mus musculus
Source: miEAA, miRPathDB GO Biological process mature

microRNAs (1):
mmu-miR-16-5p
